protein-arginine omega-N monomethyltransferase activity
Rattus norvegicus, Gene Ontology annotations

Catalysis of the addition of a methyl group to either of the unmethylated terminal nitrogen atoms (also called omega nitrogen) in peptidyl-arginine to form an omega-N-G-monomethylated arginine residue. The reaction is S-adenosyl-L-methionine + [protein]-L-arginine = S-adenosyl-L-homocysteine + [protein]-Nomega-methyl-L-arginine.

Identifier: GO:0035241
Synonyms: protein arginine omega-N monomethylase activity
Parent terms: is a protein-arginine N-methyltransferase activity
Aspect: molecular function
Evidence codes: EXP inferred from experiment; IBA biological aspect of ancestor; IDA direct assay; IEA electronic annotation; ISO sequence orthology

Genes annotated directly (6):
- Prmt1 (protein arginine methyltransferase 1): enables, EXP PMID:19405910; IDA PMID:8663146; IBA; IEA; 1 more
- Prmt1l1 (protein arginine methyltransferase 1 like 1): enables, IEA
- Prmt3 (protein arginine methyltransferase 3): enables, EXP PMID:9642256; IEA
- Prmt6 (protein arginine methyltransferase 6): enables, IEA; ISO
- Prmt7 (protein arginine methyltransferase 7): enables, IEA; ISO
- Prmt8 (protein arginine methyltransferase 8): enables, ISO
